18215311
Rattus norvegicus, miEAA, miRBase Pubmed precursor

microRNAs (37):
rno-mir-935, rno-mir-665, rno-mir-802, rno-mir-568, rno-mir-201, rno-mir-202, rno-mir-295-2, rno-mir-764, rno-mir-294, rno-mir-496, rno-mir-678, rno-mir-667, rno-mir-592, rno-mir-490, rno-mir-511, rno-mir-465, rno-mir-666, rno-mir-876, rno-mir-653, rno-mir-362, rno-mir-295-1, rno-mir-668, rno-mir-628, rno-mir-582, rno-mir-875,
rno-mir-504, rno-mir-547, rno-mir-1224, rno-mir-759, rno-mir-632, rno-mir-675, rno-mir-615, rno-mir-711, rno-mir-761, rno-mir-293, rno-mir-544, rno-mir-105
